Organism: Homo sapiens
Source: miEAA, NPInter mature

microRNAs (150):
hsa-miR-1-3p, hsa-miR-101-3p, hsa-miR-103a-2-5p, hsa-miR-106a-3p, hsa-miR-106b-3p, hsa-miR-107, hsa-miR-10b-3p, hsa-miR-1183, hsa-miR-1226-3p, hsa-miR-1243, hsa-miR-126-3p, hsa-miR-1263, hsa-miR-1297, hsa-miR-1299, hsa-miR-130a-3p, hsa-miR-130b-3p, hsa-miR-1323, hsa-miR-133a-3p, hsa-miR-133b, hsa-miR-135a-5p, hsa-miR-135b-3p, hsa-miR-139-3p, hsa-miR-141-3p, hsa-miR-142-3p, hsa-miR-145-3p,
hsa-miR-148a-3p, hsa-miR-148b-3p, hsa-miR-150-3p, hsa-miR-152-3p, hsa-miR-15b-5p, hsa-miR-17-3p, hsa-miR-199a-3p, hsa-miR-199b-3p, hsa-miR-19a-3p, hsa-miR-19b-1-5p, hsa-miR-200a-3p, hsa-miR-200b-3p, hsa-miR-205-3p, hsa-miR-206, hsa-miR-20a-3p, hsa-miR-20b-3p, hsa-miR-21-3p, hsa-miR-214-3p, hsa-miR-219a-2-3p, hsa-miR-222-3p, hsa-miR-224-3p, hsa-miR-24-2-5p, hsa-miR-26a-2-3p, hsa-miR-26b-3p, hsa-miR-28-3p,
hsa-miR-301a-3p, hsa-miR-301b-3p, hsa-miR-302a-3p, hsa-miR-302b-3p, hsa-miR-302c-3p, hsa-miR-302d-3p, hsa-miR-302e, hsa-miR-3065-3p, hsa-miR-30a-3p, hsa-miR-30d-3p, hsa-miR-30e-3p, hsa-miR-3126-3p, hsa-miR-3129-5p, hsa-miR-3139, hsa-miR-3145-3p, hsa-miR-3148, hsa-miR-3150a-3p, hsa-miR-3152-3p, hsa-miR-3173-3p, hsa-miR-330-3p, hsa-miR-337-3p, hsa-miR-345-5p, hsa-miR-3666, hsa-miR-369-3p, hsa-miR-371a-3p,
hsa-miR-372-3p, hsa-miR-373-3p, hsa-miR-374a-3p, hsa-miR-376a-5p, hsa-miR-380-3p, hsa-miR-421, hsa-miR-4255, hsa-miR-4263, hsa-miR-4270, hsa-miR-4275, hsa-miR-4282, hsa-miR-4284, hsa-miR-4287, hsa-miR-4291, hsa-miR-4295, hsa-miR-4307, hsa-miR-4465, hsa-miR-452-3p, hsa-miR-454-3p, hsa-miR-493-3p, hsa-miR-499a-3p, hsa-miR-502-3p, hsa-miR-503-5p, hsa-miR-505-3p, hsa-miR-518d-3p,
hsa-miR-518e-3p, hsa-miR-518f-3p, hsa-miR-519a-3p, hsa-miR-519b-3p, hsa-miR-519c-3p, hsa-miR-519d-3p, hsa-miR-520a-3p, hsa-miR-520b-3p, hsa-miR-520c-3p, hsa-miR-520d-3p, hsa-miR-520e-3p, hsa-miR-522-3p, hsa-miR-523-3p, hsa-miR-524-3p, hsa-miR-526a-5p, hsa-miR-526b-3p, hsa-miR-544b, hsa-miR-548a-3p, hsa-miR-548a-5p, hsa-miR-548c-3p, hsa-miR-548e-3p, hsa-miR-548f-3p, hsa-miR-548g-3p, hsa-miR-548n, hsa-miR-548o-3p,
hsa-miR-548t-5p, hsa-miR-548w, hsa-miR-551b-3p, hsa-miR-567, hsa-miR-570-3p, hsa-miR-582-3p, hsa-miR-589-3p, hsa-miR-590-3p, hsa-miR-601, hsa-miR-603, hsa-miR-607, hsa-miR-613, hsa-miR-616-3p, hsa-miR-618, hsa-miR-623, hsa-miR-629-3p, hsa-miR-645, hsa-miR-655-3p, hsa-miR-656-3p, hsa-miR-708-3p, hsa-miR-802, hsa-miR-875-3p, hsa-miR-888-3p, hsa-miR-891a-5p, hsa-miR-93-3p

microRNA set: ZNF217
